Organism: Escherichia coli K-12
Source: Gene Ontology annotations
Aspect: molecular function
Evidence codes: IBA biological aspect of ancestor; IDA direct assay; IEA electronic annotation

Genes annotated directly (42):
- rplA (50S ribosomal subunit protein L1): enables, IDA PMID:3297162; IEA; IBA
- rplB (50S ribosomal subunit protein L2): enables, IDA PMID:3297162; IEA; IBA
- rplC (50S ribosomal subunit protein L3): enables, IDA PMID:3297162; IEA; IBA
- rplF (50S ribosomal subunit protein L6): enables, IDA PMID:3297162; IEA; IBA
- rplK (50S ribosomal subunit protein L11): enables, IDA PMID:3297162; IEA; IBA
- rplP (50S ribosomal subunit protein L16): enables, IDA PMID:3297162; IEA; IBA
- rplQ (50S ribosomal subunit protein L17): enables, IDA PMID:3297162; IEA; IBA
- rplR (50S ribosomal subunit protein L18): enables, IEA
- rplS (50S ribosomal subunit protein L19): enables, IDA PMID:3297162; IEA; IBA
- rplT (50S ribosomal subunit protein L20): enables, IDA PMID:7021848; IEA; IBA
- rplW (50S ribosomal subunit protein L23): enables, IDA PMID:3297162; IEA; IBA
- rplX (50S ribosomal subunit protein L24): enables, IDA PMID:3297162; IEA; IBA
- rplY (50S ribosomal subunit protein L25): enables, IDA PMID:3297162; IEA
- rpmA (50S ribosomal subunit protein L27): enables, IDA PMID:3297162; IEA; IBA
- rpmB (50S ribosomal subunit protein L28): enables, IDA PMID:3297162; IEA; IBA
- rpmC (50S ribosomal subunit protein L29): enables, IDA PMID:3297162; IEA; IBA
- rpmD (50S ribosomal subunit protein L30): enables, IDA PMID:3297162; IEA; IBA
- rpmF (50S ribosomal subunit protein L32): enables, IDA PMID:3297162; IEA; IBA
- rpmG (50S ribosomal subunit protein L33): enables, IDA PMID:3297162; IEA; IBA
- rpmH (50S ribosomal subunit protein L34): enables, IEA
- rpmI (50S ribosomal subunit protein L35): enables, IDA PMID:3298224; IEA; IBA
- rpmJ (50S ribosomal subunit protein L36): enables, IEA
- rpsA (30S ribosomal subunit protein S1): enables, IDA PMID:22412910; IDA PMID:3297162; IEA; IBA
- rpsB (30S ribosomal subunit protein S2): enables, IDA PMID:3297162; IEA; IBA
- rpsC (30S ribosomal subunit protein S3): enables, IDA PMID:2461734; IDA PMID:3297162; IEA; IBA
- rpsD (30S ribosomal subunit protein S4): enables, IDA PMID:2461734; IDA PMID:3297162; IEA; IBA
- rpsE (30S ribosomal subunit protein S5): enables, IDA PMID:2461734; IDA PMID:3297162; IEA; IBA
- rpsG (30S ribosomal subunit protein S7): enables, IDA PMID:2461734; IDA PMID:3297162; IEA; IBA
- rpsH (30S ribosomal subunit protein S8): enables, IDA PMID:2461734; IDA PMID:3297162; IEA; IBA
- rpsI (30S ribosomal subunit protein S9): enables, IDA PMID:2461734; IEA; IBA
- rpsK (30S ribosomal subunit protein S11): enables, IDA PMID:4897206; IEA; IBA
- rpsL (30S ribosomal subunit protein S12): enables, IDA PMID:2461734; IEA; IBA
- rpsN (30S ribosomal subunit protein S14): enables, IDA PMID:3297162; IEA; IBA
- rpsO (30S ribosomal subunit protein S15): enables, IDA PMID:2461734; IDA PMID:3297162; IEA; IBA
- rpsP (30S ribosomal subunit protein S16): enables, IDA PMID:2461734; IEA; IBA
- rpsQ (30S ribosomal subunit protein S17): enables, IDA PMID:2461734; IDA PMID:3297162; IEA; IBA
- rpsR (30S ribosomal subunit protein S18): enables, IDA PMID:2461734; IEA; IBA
- rpsT (30S ribosomal subunit protein S20): enables, IDA PMID:2461734; IDA PMID:3297162; IEA
- rpsU (30S ribosomal subunit protein S21): enables, IDA PMID:3297162; IEA
- yhgF (RNA-binding protein YhgF): enables, IBA
- ykgM (50S ribosomal subunit protein L31B): enables, IDA PMID:30359641; IEA; IBA
- ykgO (50S ribosomal subunit protein L36B): enables, IDA PMID:30359641; IEA

Genes annotated directly: enables, IEA; IBA (15):
- rplD (50S ribosomal subunit protein L4)
- rplE (50S ribosomal subunit protein L5)
- rplI (50S ribosomal subunit protein L9)
- rplJ (50S ribosomal subunit protein L10)
- rplL (50S ribosomal subunit protein L12)
- rplM (50S ribosomal subunit protein L13)
- rplN (50S ribosomal subunit protein L14)
- rplO (50S ribosomal subunit protein L15)
- rplU (50S ribosomal subunit protein L21)
- rplV (50S ribosomal subunit protein L22)
- rpmE (50S ribosomal subunit protein L31)
- rpsF (30S ribosomal subunit protein S6)
- rpsJ (30S ribosomal subunit protein S10)
- rpsM (30S ribosomal subunit protein S13)
- rpsS (30S ribosomal subunit protein S19)

GO term: structural constituent of ribosome
The action of a molecule that contributes to the structural integrity of the ribosome.
Identifier: GO:0003735
Parent terms: is a structural molecule activity
